# osteopetrosis

Organism: Rattus norvegicus
Source: Alliance of Genome Resources disease annotations
Evidence codes: IAGP association of genotype and phenotype; IEA electronic annotation; IEP expression pattern

An osteosclerosis that has material basis in lack of bone resorption which results in abnormally hard and brittle bones.

Associated genes (12):
- Ca2 (carbonic anhydrase 2): implicated via orthology, IEA based on CA2 (Hsa)
- Clcn3 (Cl-/H+ antiporter 3): implicated via orthology, IEA based on GEF1 (Sce)
- Clcn4 (Cl-/H+ antiporter 4): implicated via orthology, IEA based on GEF1 (Sce)
- Clcn5 (Cl-/H+ antiporter 5): implicated via orthology, IEA based on GEF1 (Sce)
- Clcn7 (Cl-/H+ antiporter 7): implicated via orthology, IEA based on clcn7 (Dre)
- Csf1 (colony stimulating factor 1): implicated, IAGP PMID:12379742; IAGP (Csf1<tl>) PMID:12379742 | implicated via orthology, IEA based on Csf1 (Mmu)
- Ghr (growth hormone receptor): marker, IEP PMID:14632687
- Lrp6 (LDL receptor related protein 6): implicated via orthology, IEA based on LRP6 (Hsa)
- Lrrk1 (leucine-rich repeat kinase 1): implicated via orthology, IEA based on Lrrk1 (Mmu)
- Mitf (melanocyte inducing transcription factor): implicated via orthology, IEA based on Mitf (Mmu)
- Plekhm1 (pleckstrin homology and RUN domain containing M1): implicated via orthology, IEA based on PLEKHM1 (Hsa)
- Slc4a2 (solute carrier family 4 member 2): implicated via orthology, IEA based on SLC4A2 (Hsa)

Further genes annotated to more specific terms (11):
- Atp6v0a1 (ATPase H+ transporting V0 subunit a1)
- Atp6v0a4 (ATPase H+ transporting V0 subunit a4)
- Ccdc154 (coiled-coil domain containing 154)
- Csf1r (colony stimulating factor 1 receptor)
- Ikbkg (inhibitor of nuclear factor kappa B kinase regulatory subunit gamma)
- Lrp5 (LDL receptor related protein 5)
- Ostm1 (osteoclastogenesis associated transmembrane protein 1)
- Snx10 (sorting nexin 10)
- Tcirg1 (T-cell immune regulator 1, ATPase H+ transporting V0 subunit A3)
- Tnfrsf11a (TNF receptor superfamily member 11A)
- Tnfsf11 (TNF superfamily member 11)

Identifier: DOID:13533
Synonyms: Albers Schoenberg disease; Albers Schonberg Disease; Albers Schönberg disease; Congenital Osteopetrosis; marble bone; Marble Bone Disease
Parent terms: is a osteosclerosis
Child terms with annotated genes: CSF1R-related brain malformation and osteopetrosis (1); Worth syndrome (1); ectodermal dysplasia and immunodeficiency 1 (1); autosomal dominant osteopetrosis 1 (1); autosomal dominant osteopetrosis 2 (1); autosomal recessive osteopetrosis 5 (1); autosomal recessive osteopetrosis 8 (1); autosomal recessive osteopetrosis 3 (1); autosomal recessive osteopetrosis 1 (4); autosomal recessive osteopetrosis 2 (1); autosomal recessive osteopetrosis 4 (1); autosomal recessive osteopetrosis 6 (1); autosomal recessive osteopetrosis 7 (1)
